# regulation of natural killer cell apoptotic process

Organism: Mus musculus
Source: Gene Ontology annotations
Aspect: biological process
Evidence codes: IEA electronic annotation; ISO sequence orthology; ISS sequence or structural similarity

Any process that modulates the occurrence or rate of natural killer cell death by apoptotic process.

Genes annotated directly (1):
- Birc7 (baculoviral IAP repeat-containing 7): involved in, ISS; IEA; ISO

Identifier: GO:0070247
Synonyms: regulation of NK cell apoptosis
Parent terms: is a regulation of lymphocyte apoptotic process
Regulates: regulates natural killer cell apoptotic process
